Organism: Homo sapiens
Source: Enrichr library GeDiPNet 2023
Set type: genes associated with a disease
Resource: http://gedipnet.bicnirrh.res.in/

Genes (17):
ALK APC2 CDKN2A CHEK2 HACE1 L2HGDH LIN28B LMO1 MDM2 MYCN NAB2 NSD1 PHOX2B SETD2 STAT6 TOP2A TP53

Gene set: Nervous System Neoplasms
